Astrocytes, Skeletal muscle
Sus scrofa, singleCellBase

Papers: Association Analysis of Single-Cell RNA Sequencing and Proteomics Reveals a Vital Role of Ca 2+ Signaling in the Determination of Skeletal Muscle Development Potential
Tissue: Skeletal muscle

Markers, PMID 32331484 (2):
- GFAP (glial fibrillary acidic protein)
- PGP9.5
